Organism: Gallus gallus
Source: Gene Ontology annotations
Aspect: biological process
Evidence codes: IBA biological aspect of ancestor; IEA electronic annotation; ISS sequence or structural similarity

Genes annotated directly (3):
- NFS1 (NFS1, cysteine desulfurase): involved in, IBA; IEA
- HSPA9 (heat shock protein family A (Hsp70) member 9): involved in, IBA; IEA; ISS
- NARFL (nuclear prelamin A recognition factor like): involved in, IBA; IEA

Genes annotated directly: involved in, IEA (6):
ABCB7, GLRX3, ISCU, MMS19, NDOR1, NFU1

Genes annotated directly: involved in, IEA; IBA (9):
- A0A8V0YWF9
- CIAO1
- CIAPIN1 (cytokine induced apoptosis inhibitor 1)
- ISCA1
- ISCA2
- LYRM4 (LYR motif containing 4)
- NUBP1 (nucleotide binding protein 1)
- NUBP2 (nucleotide binding protein 2)
- NUBPL (nucleotide binding protein like)

Further genes annotated to more specific terms (3):
HSCB, LOC107050964, NDUFAB1

GO term: iron-sulfur cluster assembly
The incorporation of iron and exogenous sulfur into a metallo-sulfur cluster.
Identifier: GO:0016226
Synonyms: iron-sulphur cluster assembly
Parent terms: is a metallo-sulfur cluster assembly
Child terms with annotated genes: [2Fe-2S] cluster assembly (7); [4Fe-4S] cluster assembly (3)
